GGGGGUG
Gallus gallus, miEAA, miRBase Seed family mature

microRNAs (4):
gga-miR-12256-5p gga-miR-12287-5p gga-miR-12290-5p gga-miR-6594-5p
